cell proliferation in hindbrain
Danio rerio, ZFIN single-gene phenotypes, by affected structure or process

The multiplication or reproduction of cells, resulting in the expansion of a cell population in the hindbrain.

Identifier: GO:0021534
Parent terms: is a neural precursor cell proliferation; part of hindbrain development
Child terms with annotated genes: cell proliferation in hindbrain ventricular zone (2); cell proliferation in external granule layer (1)
Aspect: biological process

Genes whose perturbation gives this phenotype (14):
- auts2a (activator of transcription and developmental regulator AUTS2 a): (increased occurrence) WT + MO1-auts2a ZDB-PUB-130201-20
- cdh2 (cadherin 2, type 1, N-cadherin (neuronal)): (increased occurrence) cdh2<fr7/fr7> ZDB-PUB-020716-24; (increased occurrence) cdh2<p79emcf/p79emcf> ZDB-PUB-110325-3; (increased occurrence) cdh2<r210/r210> ZDB-PUB-110325-3
- ecrg4a (ECRG4 augurin precursor a): (increased occurrence) WT + MO1-ecrg4a ZDB-PUB-110316-32
- fgf8a (fibroblast growth factor 8a): (disrupted) fgf8a<ti282a/ti282a> ZDB-PUB-081031-1; (disrupted) fgf8a<ti282a/ti282a>; ne1939Tg ZDB-PUB-080506-8
- gas2l3 (growth arrest specific 2 like 3): (disrupted) AB + MO1-gas2l3 ZDB-PUB-140819-3
- gbx2 (gastrulation brain homeobox 2): (decreased occurrence) rw0Tg + MO1-gbx2 ZDB-PUB-110317-13
- kctd13 (potassium channel tetramerization domain containing 13): (increased occurrence) WT + MO1-kctd13 ZDB-PUB-120522-13
- lrp5 (low density lipoprotein receptor-related protein 5): (decreased occurrence) WT + MO3-lrp5 + MO4-lrp5 ZDB-PUB-150630-2
- med12 (mediator complex subunit 12): (decreased occurrence) med12<y82/y82> ZDB-PUB-110519-15
- met (MET proto-oncogene, receptor tyrosine kinase): (decreased rate) WT + MO1-met + MO6-met ZDB-PUB-090914-33
- pnn (pinin, desmosome associated protein): (decreased occurrence) WT + MO1-pnn ZDB-PUB-120727-18; (decreased occurrence) WT + MO2-pnn ZDB-PUB-120727-18
- rfng (RFNG O-fucosylpeptide 3-beta-N-acetylglucosaminyltransferase): (disrupted) WT + MO1-rfng + MO2-rfng ZDB-PUB-050125-4
- tcf7l1b (transcription factor 7 like 1b): (disrupted) WT + MO1-tcf7l1b ZDB-PUB-050125-4
- wnt1 (wingless-type MMTV integration site family, member 1): (disrupted) WT + MO1-wnt1 ZDB-PUB-050125-4

Further genes annotated to more specific terms (3):
apc, scrt2, tp53
